protein processing
Xenopus tropicalis, Gene Ontology annotations

Any protein maturation process achieved by the cleavage of a peptide bond or bonds within a protein. Protein maturation is the process leading to the attainment of the full functional capacity of a protein.

Identifier: GO:0016485
Synonyms: protein maturation by peptide bond cleavage; protein maturation by peptide bond hydrolysis
Parent terms: is a proteolysis; is a protein maturation
Child terms with annotated genes: vacuolar protein processing (2); protein autoprocessing (8); protein splicing (2); zymogen activation (10); mitochondrial protein processing (3); CAAX-box protein processing (2); signaling receptor ligand precursor processing (14)
Aspect: biological process
Evidence codes: IBA biological aspect of ancestor; IEA electronic annotation; ISS sequence or structural similarity

Genes annotated directly (5):
- actmap (actin maturation protease): acts upstream of or within, ISS
- ddi2 (DNA damage inducible 1 homolog 2): acts upstream of or within, ISS PMID:27528193; ISS PMID:27676298
- pmpca (peptidase (mitochondrial processing) alpha): acts upstream of or within, IEA
- pmpcb (peptidase (mitochondrial processing) beta): acts upstream of or within, IEA
- psen1 (presenilin 1): acts upstream of or within, IEA; ISS | involved in, IBA

Genes annotated directly: acts upstream of or within, IEA | involved in, IBA (5):
- psen2 (presenilin 2)
- aph1a (aph-1 homolog A, gamma secretase subunit)
- lonp2 (lon peptidase 2, peroxisomal)
- ncstn (nicastrin)
- tysnd1 (trypsin like peroxisomal matrix peptidase 1)

Genes annotated directly: involved in, IBA (52):
cpm, LOC101733979, pcsk7, cfi, prss29, parl, tpsg1, bace1, prss8, LOC100491119, LOC100494613, LOC116407662, LOC108648789, mmel1, LOC100495222, prss27.3 (prov), LOC101734975, ece2, cpn1, hpn, LOC116407774, LOC116407688, prss27, prss36, mme,
LOC108648818, LOC116407686, LOC595077, tmprss13, atg4c, LOC116407645, atg4d, f7, casp2, bace2, phex, LOC116407687, LOC100495333, LOC105948396, cpd, ovch2, LOC100495541, casp1, LOC548809, cpe, LOC101732036, atg4a, tmprss4, ecel1, cpz,
atg4b, prss8l.5 loc108703873

Shown not to apply (1):
- aebp1 (AE binding protein 1): involved in, IBA

Further genes annotated to more specific terms (39):
ace, ace2, afg3l2, anpep, c1r, c1rl, corin, dhh, ece1, enpep, f12, f9, furin, hgfac, ihh, klkb1, lgmn, LOC116408674, mep1a, mmp14, myrf, myrfl, pcsk1, pcsk2, pcsk4,
pcsk5, pcsk6, pisd, pisdl, plat, prss12, rce1, ren, shh, spg7, sprtn, tmem208, yme1l1, zmpste24
